# all-trans retinol 3,4-desaturase activity

Organism: Danio rerio
Source: Gene Ontology annotations
Aspect: molecular function
Evidence codes: EXP inferred from experiment; IBA biological aspect of ancestor; IEA electronic annotation

Catalysis of the reaction: all-trans-retinol + 2 H+ + O2 + 2 reduced [adrenodoxin] = all-trans-3,4-didehydro retinol + 2 H2O + 2 oxidized [adrenodoxin].

Genes annotated directly (1):
- cyp27c1 (cytochrome P450 family 27 subfamily C member 1): enables, EXP PMID:26549260; IBA; IEA

Identifier: GO:0061896
Parent terms: is a oxidoreductase activity, acting on paired donors, with incorporation or reduction of molecular oxygen
